GO term: homoserine dehydrogenase activity
Species: Pseudomonas aeruginosa PAO1
Database: Gene Ontology annotations
Description: Catalysis of the reaction: L-homoserine + NADP+ = L-aspartate-4-semialdehyde + NADPH + H+.
Identifier: GO:0004412
Parent terms: is a oxidoreductase activity, acting on the CH-OH group of donors, NAD or NADP as acceptor
Aspect: molecular function
Evidence codes: IBA biological aspect of ancestor; IDA direct assay; IEA electronic annotation; ISS sequence or structural similarity

Genes annotated directly (1):
- hom (homoserine dehydrogenase): enables, IDA PMID:10220164; IEA; ISS; IBA
